# Cone-shaped epiphysis of the proximal phalanx of the 2nd finger

Organism: Homo sapiens
Source: Human Phenotype Ontology gene annotations

Genes with this phenotype in their diseases (1):
- MIR140 (microRNA 140): spondyloepiphyseal dysplasia, nishimura type (OMIM:618618, 2/2)

Identifier: HP:0009526
Synonyms: Cone-shaped end part of innermost long bone of index finger; Cone-shaped epiphysis of proximal index finger phalanx
Parent terms: is a Cone-shaped epiphyses of the 2nd finger; is a Abnormality of the epiphysis of the proximal phalanx of the 2nd finger; is a Cone-shaped epiphyses of the proximal phalanges of the hand
